Organism: Homo sapiens
Source: Gene Ontology annotations
Aspect: molecular function
Evidence codes: EXP inferred from experiment; IBA biological aspect of ancestor; IEA electronic annotation

Genes annotated directly (3):
- AWAT2 (acyl-CoA wax alcohol acyltransferase 2): enables, EXP PMID:15220349; EXP PMID:15671038; EXP PMID:16106050; IEA
- AWAT1 (acyl-CoA wax alcohol acyltransferase 1): enables, EXP PMID:15671038; IEA; IBA
- DGAT1 (diacylglycerol O-acyltransferase 1): enables, IEA

GO term: long-chain-alcohol O-fatty-acyltransferase activity
Catalysis of the reaction: a long-chain-alcohol + acyl-CoA = a long-chain ester + CoA.
Identifier: GO:0047196
Synonyms: wax ester synthase activity
Parent terms: is a acyltransferase activity, transferring groups other than amino-acyl groups
